Organism: Homo sapiens
Source: Enrichr library GlyGen Glycosylated Proteins 2022
Set type: proteins carrying a glycan
Resource: https://www.glygen.org/

Genes (40):
- CD4 (CD4 molecule)
- CGB3 (chorionic gonadotropin subunit beta 3)
- TF (transferrin)
- AFP (alpha fetoprotein)
- CDH5 (cadherin 5)
- ALPI (alkaline phosphatase, intestinal)
- CD40LG (CD40 ligand)
- PTPRC (protein tyrosine phosphatase receptor type C)
- CELA3B (chymotrypsin like elastase 3B)
- SERPINA1 (serpin family A member 1)
- PSAP (prosaposin)
- F8 (coagulation factor VIII)
- PLG (plasminogen)
- ITGB1 (integrin subunit beta 1)
- SELL (selectin L)
- PLAT (plasminogen activator, tissue type)
- VWF (von Willebrand factor)
- CEL (carboxyl ester lipase)
- BACE1 (beta-secretase 1)
- TFRC (transferrin receptor)
- CD5 (CD5 molecule)
- LTF (lactotransferrin)
- CGA (glycoprotein hormones, alpha polypeptide)
- EPO (erythropoietin)
- REN (renin)
- KLK3 (kallikrein related peptidase 3)
- MMP1 (matrix metallopeptidase 1)
- TFPI (tissue factor pathway inhibitor)
- EGFR (epidermal growth factor receptor)
- FN1 (fibronectin 1)
- NAGA (alpha-N-acetylgalactosaminidase)
- SPP1 (secreted phosphoprotein 1)
- CD2 (CD2 molecule)
- CD59 (CD59 molecule (CD59 blood group))
- JCHAIN (joining chain of multimeric IgA and IgM)
- F10 (coagulation factor X)
- IFNG (interferon gamma)
- LCAT (lecithin-cholesterol acyltransferase)
- ITGA5 (integrin subunit alpha 5)
- LTA (lymphotoxin alpha)

Gene set: G78059CC
